Gene set: HP_LARGE_FACE
Species: Homo sapiens
Database: MSigDB 2026.2.Hs, Human Phenotype Ontology
Description: Large face
Exact source: HP:0100729

Members (297):
ACBD6, ACTA1, ADAT3, ADNP, AGA, AHI1, AIP, AKT1, ALG12, ALKBH8, ANKH, ANKRD11, AP1S2, APC, APC2, ARID2, ARL13B, ARL3, ARMC9, ARVCF, ASPH, ASXL1, ASXL2, ATAD3A, ATG7,
ATP7A, B3GLCT, B9D1, B9D2, BCAS3, BCOR, BCORL1, BCR, BIN1, BORCS8, BRAF, BRAT1, BRWD3, C12orf57, CAMTA1, CAPRIN1, CBY1, CC2D2A, CCDC174, CDC42BPB, CEP104, CEP120, CEP290, CEP41, CEP57,
CHAMP1, CHRNB1, CHRNE, CHRNG, CLCF1, CLCN3, CLCN4, COG3, COL3A1, COMT, CPLANE1, CPSF3, CRKL, CRLF1, CSPP1, CTCF, CUX1, DDR2, DDX3X, DHX30, DNM1, DOCK3, DYRK1A, EBF3, EEFSEC,
EFEMP1, EIF2S3, ELFN1, EMILIN1, ERCC1, ERCC4, ERCC6, ERCC8, EXTL3, EYA1, FAM149B1, FASTKD5, FBN1, FBXO11, FEM1B, FGF3, FILIP1, FLNA, FLNB, FMR1, FRA10AC1, FRYL, GALNT2, GFPT1, GON4L,
GP1BB, GPR101, GRIN1, GTF3C3, HACD1, HDAC4, HERC1, HIRA, HIVEP2, HNRNPH1, HNRNPK, HRAS, HUWE1, HYLS1, IDUA, IFT56, IFT74, INPP4A, INPP5E, ITGA7, JMJD1C, KANSL1, KAT6A, KATNIP, KBTBD13,
KCNK9, KDM2B, KDM6B, KIAA0586, KIAA0753, KIF7, KLHL41, KMT2B, KRAS, LETM1, LRRC7, MAN1B1, MAP2K1, MAP2K2, MAP3K20, MAPK1, MAPRE2, MDGA2, MED12, MEIS2, MGP, MID2, MKS1, MMACHC, MOCS1,
MOCS2, MRAS, MSL2, MSTO1, MTM1, MUSK, MYH3, MYL2, MYPN, NBAS, NEB, NEDD4L, NF1, NFIA, NFIB, NFIX, NHS, NKAP, NKX6-2, NONO, NPHP1, NRCAM, NSD1, NSDHL, NSUN2,
OCRL, OFD1, OPHN1, OTUD6B, PAK1, PBX1, PCDHGC4, PCGF2, PDE4D, PDE6D, PEX13, PHF8, PIBF1, PIGK, PIGU, PMM2, POC1A, POLA1, POU4F1, PPFIA3, PPP1R12A, PPP2R5D, PQBP1, PRDX1, PRKACA,
PRKACB, PTBP1, PTCH1, PURA, PYROXD1, RAB39B, RAI1, RAPSN, RECQL4, RIC1, RMRP, RNU2-2, RNU4-2, RPGRIP1L, RPL10, RREB1, RUSC2, RYR1, SATB2, SCN4A, SCUBE3, SEC24C, SELENON, SETBP1, SETD2,
SGCG, SIN3A, SIX1, SLC12A6, SLC16A2, SLC2A10, SLC4A10, SLC6A8, SLC9A6, SLC9A7, SLF2, SMAD2, SMAD3, SMC5, SMS, SNAP29, SNX14, SOST, SOX6, SPEG, SPEN, SRCAP, STEEP1, STRADA, STT3A,
SUFU, SYNE1, SYNGAP1, TAF1, TBCB, TBL1XR1, TBX1, TCF20, TCTN1, TCTN2, TCTN3, TET3, TGFB3, TLK2, TMEM138, TMEM147, TMEM216, TMEM218, TMEM231, TMEM237, TMEM67, TNNT1, TOGARAM1, TONSL, TOPORS,
TP53RK, TPM2, TPM3, TPRKB, TRAIP, TSHZ3, TSPAN7, TTC5, TTN, UBAP2L, UBE2A, UBE3B, UFD1, UGGT1, UPF3B, VMA22, WNT7A, WSB2, XRCC4, ZFX, ZNF423, ZNF711
